Organism: Candida albicans SC5314
Source: Gene Ontology annotations
Aspect: molecular function
Evidence codes: IBA biological aspect of ancestor

Genes annotated directly (1):
- CAALFM_C402080WA (uncharacterized protein): enables, IBA

GO term: L-ornithine transmembrane transporter activity
Enables the transfer of L-ornithine from one side of a membrane to the other. L-ornithine is 2,5-diaminopentanoic acid.
Identifier: GO:0000064
Parent terms: is a L-amino acid transmembrane transporter activity
